Organism: Homo sapiens
Source: Enrichr library Rummagene signatures
Set type: gene sets mined from supplementary tables of open-access papers
Resource: https://rummagene.com/

Labelled down (70):
- MYH9 (myosin heavy chain 9)
- TLN1 (talin 1)
- GNAQ (G protein subunit alpha q)
- FN1 (fibronectin 1)
- CTSD (cathepsin D)
- CD44 (CD44 molecule (IN blood group))
- RAB3B (RAB3B, member RAS oncogene family)
- GNA13 (G protein subunit alpha 13)
- CD9 (CD9 molecule)
- ACTR1A (actin related protein 1A)
- COL6A3 (collagen type VI alpha 3 chain)
- VCL (vinculin)
- RHOA (ras homolog family member A)
- ACTN1 (actinin alpha 1)
- PSAP (prosaposin)
- CFL1 (cofilin 1)
- FLNA (filamin A)
- LNPEP (leucyl and cystinyl aminopeptidase)
- RAP1B (RAP1B, member of RAS oncogene family)
- MSN (moesin)
- TAP1 (transporter 1, ATP binding cassette subfamily B member)
- EZR (ezrin)
- ATP2B3 (ATPase plasma membrane Ca2+ transporting 3)
- CDC42 (cell division cycle 42)
- CD81 (CD81 molecule)
- CAP1 (cyclase associated actin cytoskeleton regulatory protein 1)
- CLTC (clathrin heavy chain)
- GNA11 (G protein subunit alpha 11)
- ITGAV (integrin subunit alpha V)
- GNAI1 (G protein subunit alpha i1)
- CAV1 (caveolin 1)
- PPP2R2B (protein phosphatase 2 regulatory subunit Bbeta)
- GNB2 (G protein subunit beta 2)
- EGFR (epidermal growth factor receptor)
- ARF1 (ARF GTPase 1)
- EHD2 (EH domain containing 2)
- RRAS2 (RAS related 2)
- A2M (alpha-2-macroglobulin)
- LAMP2 (lysosome associated membrane protein 2)
- CTSB (cathepsin B)
- SLC16A3 (solute carrier family 16 member 3)
- YWHAZ (tyrosine 3-monooxygenase/tryptophan 5-monooxygenase activation protein zeta)
- PPIA (peptidylprolyl isomerase A)
- RAP1BL (RAP1B like (pseudogene))
- ACTB (actin beta)
- GNAS (GNAS complex locus)
- PPP2R1A (protein phosphatase 2 scaffold subunit Aalpha)
- RRAS (RAS related)
- ITGA5 (integrin subunit alpha 5)
- GNAI2 (G protein subunit alpha i2)
- FLNC (filamin C)
- THY1 (Thy-1 cell surface antigen)
- IFITM2 (interferon induced transmembrane protein 2)
- IFITM3 (interferon induced transmembrane protein 3)
- SAR1B (secretion associated Ras related GTPase 1B)
- UBA52 (ubiquitin A-52 residue ribosomal protein fusion product 1)
- PDGFRB (platelet derived growth factor receptor beta)
- GNG12 (G protein subunit gamma 12)
- ITGB1 (integrin subunit beta 1)
- LGALS3 (galectin 3)
- AP1B1 (adaptor related protein complex 1 subunit beta 1)
- PANX1 (pannexin 1)
- ALDOA (aldolase, fructose-bisphosphate A)
- KPNB1 (karyopherin subunit beta 1)
- PSMC4 (proteasome 26S subunit, ATPase 4)
- COL1A1 (collagen type I alpha 1 chain)
- MRC2 (mannose receptor C-type 2)
- DYNC1H1 (dynein cytoplasmic 1 heavy chain 1)
- RAB7A (RAB7A, member RAS oncogene family)
- CD63 (CD63 molecule)

Gene set: PMC5678157-41598 2017 15347 MOESM4 ESM.xls-hiPSCs Vs HFF down-Unnamed 0
Study: PMC5678157
